Disease: Smith-McCort dysplasia 2
Species: Mus musculus
Database: Alliance of Genome Resources disease annotations
Description: A Smith-McCort dysplasia that is characterized by short trunk dwarfism with a barrel-shaped chest, rhizomelic limb shortening and that has material basis in homozygous or compound heterozygous mutation in the RAB33B gene on chromosome 4q31.
Identifier: DOID:0081271
Synonyms: SMC2
Parent terms: is a Smith-McCort dysplasia
Evidence codes: IEA electronic annotation; TAS traceable author statement

Associated genes (1):
- Rab33b (RAB33B, member RAS oncogene family): implicated, TAS (Rab33b<em1Rmr>) PMID:37359363 | implicated via orthology, IEA based on RAB33B (Hsa)
